# PMC4219530 F1

Organism: Homo sapiens
Source: Enrichr library PFOCR Pathways 2023
Set type: genes read from a pathway figure of a published paper
Resource: https://pfocr.wikipathways.org/

Genes (29):
- NLRP3 (NLR family pyrin domain containing 3)
- CARD6 (caspase recruitment domain family member 6)
- CXCL1 (C-X-C motif chemokine ligand 1)
- PYCARD (PYD and CARD domain containing)
- NOD2 (nucleotide binding oligomerization domain containing 2)
- IL1B (interleukin 1 beta)
- PSTPIP1 (proline-serine-threonine phosphatase interacting protein 1)
- TRAF6 (TNF receptor associated factor 6)
- CCL13 (C-C motif chemokine ligand 13)
- MAPK10 (mitogen-activated protein kinase 10)
- TAB1 (TGF-beta activated kinase 1 (MAP3K7) binding protein 1)
- CASP8 (caspase 8)
- IKBKB (inhibitor of nuclear factor kappa B kinase subunit beta)
- CARD9 (caspase recruitment domain family member 9)
- NOD1 (nucleotide binding oligomerization domain containing 1)
- IKBKG (inhibitor of nuclear factor kappa B kinase regulatory subunit gamma)
- CASP1 (caspase 1)
- IL18 (interleukin 18)
- TNF (tumor necrosis factor)
- MAPK1 (mitogen-activated protein kinase 1)
- MAPK3 (mitogen-activated protein kinase 3)
- RIPK2 (receptor interacting serine/threonine kinase 2)
- NLRC4 (NLR family CARD domain containing 4)
- MEFV (MEFV innate immunity regulator, pyrin)
- CCL2 (C-C motif chemokine ligand 2)
- PYDC1 (pyrin domain containing 1)
- CHUK (component of inhibitor of nuclear factor kappa B kinase complex)
- CCL12
- BIRC3 (baculoviral IAP repeat containing 3)

Study: PMC4219530
